rhinosinusitis
Mus musculus, Mouse Genome Informatics, Mammalian Phenotype annotations of single-gene genotypes

local accumulation of fluid, plasma proteins, and leukocytes in the mucous membranes of the nose and in one or more paranasal sinuses

Identifier: MP:0030118
Parent terms: is a rhinitis; is a sinus inflammation

Genes whose perturbation gives this phenotype (2):
- Ak7 (adenylate kinase 7): Ak7<Gt(OST434404)Lex>/Ak7<Gt(OST434404)Lex> PMID:21746835
- Ttll1 (tubulin tyrosine ligase-like 1): Ttll1<tm1Seto>/Ttll1<tm1Seto> PMID:20498047
